Organism: Xenopus tropicalis
Source: Gene Ontology annotations
Aspect: cellular component
Evidence codes: IBA biological aspect of ancestor

Genes annotated directly: is active in, IBA (22):
lman1, tmed10l, ergic1, cnih4, tmed10, lman2, yif1b, tmed4, tmed7, tmed5, ier3ip1, lman2l, ergic3, ddhd2, gp25l, tmed9, tmed2, ergic2, tmed1, cplx3, sec23ip, tex261

Further genes annotated to more specific terms (25):
- uso1
- sec13 (SEC13 homolog, nuclear pore and COPII coat complex component)
- LOC100491292 (circularly permutated Ras protein 1)
- pef1 (penta-EF-hand domain containing 1)
- sec24b (SEC24 homolog B, COPII coat complex component)
- sec24c (SEC24 homolog C, COPII coat complex component)
- sec22b (SEC22 homolog B, vesicle trafficking protein)
- srebf2 (sterol regulatory element binding transcription factor 2)
- sec31a (SEC31 homolog A, COPII coat complex component)
- slc30a5 (solute carrier family 30 (zinc transporter), member 5)
- sec31b (SEC31 homolog B, COPII coat complex component)
- sec23a (Sec23 homolog A, COPII coat complex component)
- vti1b
- sec23b (Sec23 homolog B, COPII coat complex component)
- vma21 (VMA21, vacuolar ATPase assembly factor)
- scap (SREBF chaperone)
- gosr2 (golgi SNAP receptor complex member 2)
- sec24d (SEC24 homolog D, COPII coat complex component)
- sar1b (secretion associated, Ras related GTPase 1B)
- srebf1 (sterol regulatory element binding transcription factor 1)
- pdcd6 (programmed cell death 6)
- sar1a (secretion associated, Ras related GTPase 1A)
- sec24a (SEC24 homolog A, COPII coat complex component)
- sec16b (SEC16 homolog B, endoplasmic reticulum export factor)
- vti1a

GO term: COPII-coated ER to Golgi transport vesicle
A vesicle with a coat formed of the COPII coat complex proteins. The COPII coat complex is formed by the Sec23p/Sec24p and the Sec13p/Sec31p heterodimers. COPII-associated vesicles transport proteins from the rough endoplasmic reticulum to the Golgi apparatus (anterograde transport).
Identifier: GO:0030134
Synonyms: COPII-associated ER to Golgi transport vesicle; COPII-associated vesicle; COPII-coated vesicle
Parent terms: is a coated vesicle
Child terms with annotated genes: ER to Golgi transport vesicle membrane (26)
